Organism: Gallus gallus
Source: Gene Ontology annotations
Aspect: biological process
Evidence codes: IBA biological aspect of ancestor; IEA electronic annotation

Genes annotated directly (3):
- CARTPT (CART prepropeptide): involved in, IEA
- CHRNB4 (cholinergic receptor nicotinic beta 4 subunit): involved in, IEA
- HCRT (hypocretin neuropeptide precursor): involved in, IBA

GO term: positive regulation of transmission of nerve impulse
Any process that activates, maintains or increases the frequency, rate or extent of transmission of a nerve impulse, the sequential electrochemical polarization and depolarization that travels across the membrane of a neuron in response to stimulation.
Identifier: GO:0051971
Synonyms: positive regulation of conduction of nerve impulse; up regulation of transmission of nerve impulse; up-regulation of transmission of nerve impulse; upregulation of transmission of nerve impulse
Parent terms: is a positive regulation of cell communication; is a positive regulation of nervous system process; is a regulation of transmission of nerve impulse
Regulates: positively regulates transmission of nerve impulse
